Organism: Homo sapiens
Source: Gene Ontology annotations
Aspect: biological process
Evidence codes: IEA electronic annotation

Genes annotated directly (2):
- SLC35A1 (solute carrier family 35 member A1): involved in, IEA
- SLC35A4 (solute carrier family 35 member A4): involved in, IEA

Further genes annotated to more specific terms (2):
- SLC25A33 (solute carrier family 25 member 33)
- SLC25A36 (solute carrier family 25 member 36)

GO term: pyrimidine nucleotide transport
The directed movement of a pyrimidine nucleotide, any compound consisting of a pyrimidine nucleoside esterified with (ortho)phosphate, into, out of or within a cell.
Identifier: GO:0006864
Parent terms: is a nucleotide transport
Child terms with annotated genes: pyrimidine nucleotide import into mitochondrion (2)
